# movement disease

Organism: Mus musculus
Source: Rat Genome Database disease ontology annotations
Further genes annotated only to more specific terms: 1274
Evidence codes: EXP inferred from experiment; IAGP association of genotype and phenotype; ISO sequence orthology

A brain disease that is characterized by a clinical syndrome of either hyperkinetic movement or hyperkinetic movement unrelated to weakness or spasticity.

Genes annotated directly (209):
- Aars1: ISO from ClinVar PMID:25741868
- Abca4: ISO from ClinVar PMID:11017087
- Acadm: ISO from ClinVar PMID:20434380
- Acd: ISO from ClinVar PMID:28492532
- Ache: ISO from CTD PMID:19628251
- Acsl4: ISO from ClinVar PMID:11889465
- Adcy5: ISO from ClinVar PMID:11310626
- Adora2a: ISO from CTD PMID:26526685
- Afg2a: ISO from ClinVar PMID:25741868
- Agk: ISO from ClinVar PMID:28492532
- Aldh18a1: ISO from ClinVar PMID:28492532
- Aldh7a1: ISO from ClinVar PMID:16491085
- Arc: ISO from CTD PMID:20298714
- Arhgef15: ISO from ClinVar PMID:28492532
- Arhgef9: ISO from ClinVar PMID:28492532
- Arid1a: ISO from ClinVar PMID:25741868
- Atp2a1: ISO from ClinVar PMID:28492532
- Atp2b3: ISO from ClinVar PMID:25741868
- Atrn: ISO from ClinVar PMID:28492532
- Atrx: ISO from ClinVar PMID:25741868
- Atxn7: ISO from CTD PMID:25664129
- Bicd2: ISO from ClinVar PMID:28492532
- Blm: ISO from ClinVar PMID:25741868
- Bmpr1b: ISO from ClinVar PMID:25741868
- Braf: ISO from ClinVar PMID:16439621
- Cacna1a: ISO from ClinVar PMID:25741868
- Cacna1d (calcium channel, voltage-dependent, L type, alpha 1D subunit): ISO from ClinVar PMID:26680202
- Cacna1h: ISO from ClinVar PMID:15048902
- Camk2b: ISO from ClinVar PMID:25741868
- Camsap1: ISO from ClinVar PMID:25741868
- Cask: ISO from ClinVar PMID:25741868
- Chd2: ISO from ClinVar PMID:25741868
- Chd3: ISO from ClinVar PMID:22495309
- Chd5: ISO from ClinVar PMID:25741868
- Chit1 (chitinase 1): ISO from ClinVar PMID:25741868
- Chrnb2: ISO from ClinVar PMID:26467025
- Cited2: ISO from ClinVar PMID:25741868
- Cldn5: ISO from ClinVar PMID:25741868
- Cln5: ISO from ClinVar PMID:18414213
- Clpb: ISO from ClinVar PMID:16199547
- Cnr1: ISO from CTD PMID:10802025
- Cntnap2: ISO from ClinVar PMID:28492532
- Col12a1: ISO from ClinVar PMID:25741868
- Col1a2: ISO from ClinVar PMID:11288717
- Col3a1: ISO from ClinVar PMID:25741868
- Col4a1: ISO from ClinVar PMID:17078022
- Col5a1: ISO from ClinVar PMID:28492532
- Coq8a: ISO from ClinVar PMID:22036850
- Cp: ISO from ClinVar PMID:16629161
- Crh: ISO from CTD PMID:21618986
- Csgalnact1: ISO from ClinVar PMID:28492532
- Ctnnb1: ISO from ClinVar PMID:25741868
- Cubn: ISO from ClinVar PMID:25741868
- Cyp1b1: ISO from ClinVar PMID:10655546
- Dhdds: ISO from ClinVar PMID:28492532
- Dlat: ISO from ClinVar PMID:28492532
- Dmd (dystrophin, muscular dystrophy): ISO from ClinVar PMID:25741868
- Dnmt3a (DNA methyltransferase 3A): ISO from ClinVar PMID:25741868
- Dok7 (docking protein 7): ISO from ClinVar PMID:16917026
- Drd1: ISO from CTD PMID:6858777
- Drd2 (dopamine receptor D2): ISO PMID:10220438; ISO from CTD PMID:6858777
- Drd3: ISO from CTD PMID:12535962
- Dst: ISO from ClinVar PMID:25741868
- Dync1h1: ISO from ClinVar PMID:25741868
- Efnb3: IAGP from MouseDO
- Eif2ak2: ISO from ClinVar PMID:25741868
- Emc1: ISO from ClinVar PMID:25741868
- Esrrg: ISO from ClinVar PMID:25741868
- Etfdh (electron transferring flavoprotein, dehydrogenase): ISO from ClinVar PMID:16510302
- Ext2 (exostosin glycosyltransferase 2): ISO from ClinVar PMID:25741868
- Fbn1: ISO from ClinVar PMID:25741868
- Fbn2: ISO from ClinVar PMID:24033266
- Fig4: ISO from ClinVar PMID:28492532
- Folr1: ISO from CTD PMID:19732866
- Fosb: ISO from CTD PMID:10600402
- Foxg1: ISO from ClinVar PMID:1356269
- Gaa: ISO from ClinVar PMID:11071489
- Gabrb2: ISO from ClinVar PMID:25741868
- Gamt: ISO from ClinVar PMID:24415674
- Gba1: ISO from ClinVar PMID:10079102
- Gjb2: ISO from ClinVar PMID:10204859
- Gnao1: ISO from ClinVar PMID:25741868
- Gphn: ISO from ClinVar PMID:28492532
- Gstm1: susceptibility, ISO PMID:16160620
- Gstp1: severity, ISO PMID:19051221
- Gtpbp3: ISO from ClinVar PMID:25741868
- Gucy2e (guanylate cyclase 2e): ISO from ClinVar PMID:10951519
- Hbb-b1: ISO from ClinVar PMID:1353069
- Hexa: ISO from ClinVar PMID:12108829
- Htt: ISO from CTD PMID:20929960
- Ifih1: ISO from ClinVar PMID:24686847
- Igf1: ISO from CTD PMID:33035625
- Ighmbp2: ISO from ClinVar PMID:28492532
- Il12rb1: ISO from ClinVar PMID:28492532
- Itpr1: ISO from ClinVar PMID:10664581
- Kbtbd13 (kelch repeat and BTB (POZ) domain containing 13): ISO from ClinVar PMID:28492532
- Kcna2: ISO from ClinVar PMID:28492532
- Kcnq2 (potassium voltage-gated channel, subfamily Q, member 2): ISO from ClinVar PMID:16916607
- Kcnq3: ISO from ClinVar PMID:28492532
- Kif1a: ISO from ClinVar PMID:25741868
- Kit: ISO from ClinVar PMID:25741868
- Lias: ISO from ClinVar PMID:25741868
- Lrsam1: ISO from ClinVar PMID:25741868
- Lzts1: ISO from ClinVar PMID:28492532
- Map2k2: ISO from ClinVar PMID:24033266
- Mars1: ISO from ClinVar PMID:25741868
- Mcph1: ISO from ClinVar PMID:28492532
- Med12: ISO from ClinVar PMID:25741868
- Med13: ISO from ClinVar PMID:25741868
- Mfn2: ISO from ClinVar PMID:28492532
- Micu1: ISO from CTD PMID:24336167; ISO from ClinVar PMID:25741868
- Mipep: ISO from ClinVar PMID:27799064
- Mme: ISO from ClinVar PMID:25741868
- Mpo: ISO from ClinVar PMID:15108282
- Msl3 (MSL complex subunit 3): ISO from ClinVar PMID:25741868
- mt-Co1: ISO from ClinVar PMID:15647368
- mt-Nd1: ISO from ClinVar PMID:25741868
- mt-Tl2: ISO from ClinVar PMID:21882289
- Mt1 (metallothionein 1): EXP from CTD PMID:16216453
- Mt2: EXP from CTD PMID:16216453
- Mtfmt: ISO from ClinVar PMID:25741868
- Mylk: ISO from ClinVar PMID:25741868
- Myt1l: ISO from ClinVar PMID:25741868
- Ndrg1: ISO from ClinVar PMID:25741868
- Ndufs4: ISO from ClinVar PMID:28492532
- Nf1: ISO from ClinVar PMID:10678181
- Nlrp3: ISO from ClinVar PMID:11687797
- Notch1: ISO from ClinVar PMID:18593716
- Nras: ISO from ClinVar PMID:25741868
- Nrg1: ISO from CTD PMID:22226049
- Opa3: ISO from ClinVar PMID:25741868
- Oprm1 (opioid receptor, mu 1): ISO from CTD PMID:20298714
- Otc: ISO from ClinVar PMID:25433810
- Pah: ISO from ClinVar PMID:10394930
- Pdyn: ISO from CTD PMID:20298714
- Pigt (phosphatidylinositol glycan anchor biosynthesis, class T): ISO from ClinVar PMID:25741868
- Pik3cd: ISO from ClinVar PMID:25741868
- Plec: ISO from ClinVar PMID:25741868
- Pmp22: ISO from ClinVar PMID:26467025
- Pms2: ISO from ClinVar PMID:28492532
- Polg (polymerase (DNA directed), gamma): ISO from ClinVar PMID:14745080
- Polr3a (polymerase (RNA) III (DNA directed) polypeptide A): ISO from ClinVar PMID:21855841
- Prkar1a: ISO from ClinVar PMID:21651393
- Prkcg: ISO from ClinVar PMID:26467025
- Pts: ISO from ClinVar PMID:17576681
- Pyroxd1: ISO from ClinVar PMID:28492532
- Rmnd1: ISO from ClinVar PMID:25741868
- Rsph4a: ISO from ClinVar PMID:16199547
- Rtn4ip1: ISO from ClinVar PMID:28492532
- Sbds: ISO from ClinVar PMID:12496757
- Scn11a: ISO from ClinVar PMID:25741868
- Scn1a: ISO from CTD PMID:12907273
- Scn4a: ISO from ClinVar PMID:1310898
- Scnn1b: ISO from ClinVar PMID:25741868
- Septin9: ISO from ClinVar PMID:16186812
- Setd2: ISO from ClinVar PMID:22495309
- Sgcb: ISO from ClinVar PMID:25741868
- Slc12a2: ISO from CTD PMID:15135928
- Slc12a6: ISO from ClinVar PMID:28492532
- Slc19a2: ISO from ClinVar PMID:25741868
- Slc2a1: ISO from ClinVar PMID:21555602
- Slc2a10: ISO from ClinVar PMID:17935213
- Slc39a13: ISO from ClinVar PMID:28492532
- Slc6a1: ISO from ClinVar PMID:22495306
- Smarca4: ISO from ClinVar PMID:25741868
- Smarce1: ISO from ClinVar PMID:28492532
- Snap25: ISO from ClinVar PMID:25741868
- Snx14: ISO from ClinVar PMID:28492532
- Spata7: ISO from ClinVar PMID:25741868
- Spg11: ISO from ClinVar PMID:18079167
- Sptan1 (spectrin alpha, non-erythrocytic 1): ISO from ClinVar PMID:28492532
- Sqstm1: ISO from ClinVar PMID:24042580
- Stk11: ISO from ClinVar PMID:25741868
- Stra6: ISO from ClinVar PMID:19839040
- Stxbp1: ISO from ClinVar PMID:18414213
- Sugct: ISO from ClinVar PMID:18925613
- Syncrip: ISO from ClinVar PMID:25741868
- Syt1: ISO from ClinVar PMID:25741868
- Szt2: ISO from ClinVar PMID:25741868
- Tbc1d24: ISO from ClinVar PMID:25741868
- Tcap (titin-cap): ISO from ClinVar PMID:23861362
- Tcf12: ISO from ClinVar PMID:23354436
- Tet3: ISO from ClinVar PMID:25741868
- Tlk2 (tousled-like kinase 2 (Arabidopsis)): ISO from ClinVar PMID:28492532
- Tmc1 (transmembrane channel-like gene family 1): ISO from ClinVar PMID:24033266
- Tmem67: ISO from ClinVar PMID:17397051
- Tnfrsf13b: ISO from ClinVar PMID:17697196
- Tnfrsf4: ISO from ClinVar PMID:28492532
- Tomm70a: ISO from ClinVar PMID:25741868
- Tpp1: ISO from ClinVar PMID:28492532
- Triobp: ISO from ClinVar PMID:24033266
- Trpm3 (transient receptor potential cation channel, subfamily M, member 3): ISO from ClinVar PMID:25741868
- Tsc2: ISO from ClinVar PMID:25741868
- Tsen2: ISO from CTD PMID:18711368
- Tsen34: ISO from CTD PMID:18711368
- Tsen54 (tRNA splicing endonuclease subunit 54): ISO from CTD PMID:18711368
- Ttc21b: ISO from ClinVar PMID:21258341
- Tubb3: ISO from ClinVar PMID:25741868
- Ube3a: ISO from ClinVar PMID:11748306
- Unc80: ISO from ClinVar PMID:16199547
- Uts2: ISO from CTD PMID:16160878
- Vps13a: ISO from ClinVar PMID:25741868
- Vrk1: ISO from ClinVar PMID:19646678
- Wac: ISO from ClinVar PMID:25741868
- Wdr45: ISO from ClinVar PMID:23176820
- Xk: ISO from CTD PMID:11261514
- Yars2: ISO from ClinVar PMID:25741868
- Zfp335: ISO from ClinVar PMID:19131338
- Zmynd11: ISO from ClinVar PMID:25217958

Genes annotated directly: ISO from ClinVar (36):
Toe1, Cog4, Efcab5, Hspb1, Nfia, Galnt2, Hnrnpu, Pnpla3, Emilin1, Grin2d, Rab3gap1, Pdzd4, Bcap31, Eef1a2, Sms, Deaf1, Zfp469, Matr3, Chd8, Galc, mt-Nd4, Tcf4, Cdon, Kdm5b, mt-Atp6,
Ttn, Pdx1, Myh9, Gabra6, Nprl3, Pura, Ash1l, Afg3l2, Topors, Syt12, mt-Cytb

Identifier: DOID:480
Synonyms: Dyskinesia Syndrome; dyskinesia syndromes; Etat Marbre; Movement Disorder; Movement Disorders; Movement Disorder Syndrome
Parent terms: is a central nervous system disease; is a brain disease
Child terms with annotated genes: guanidinoacetate methyltransferase deficiency (1); Parkinsonism (392); congenital mirror movement disorder (4); neurodevelopmental disorder with involuntary movements (2); choreatic disease (207); Stiff-Person syndrome (8); extrapyramidal and movement disease (1); Angelman syndrome (7); tic disorder (20); pantothenate kinase-associated neurodegeneration (4); multiple system atrophy (36); dystonia (279); progressive supranuclear palsy (11); Wilson disease (45); Beta-Ureidopropionase Deficiency (1); FETAL AKINESIA, RESPIRATORY INSUFFICIENCY, MICROCEPHALY, POLYMICROGYRIA, AND DYSMORPHIC FACIES (1); NEURODEVELOPMENTAL DISORDER WITH MICROCEPHALY AND MOVEMENT ABNORMALITIES (1); Dyskinesias (1122)
